# hyaluronic acid binding

Organism: Xenopus tropicalis
Source: Gene Ontology annotations
Aspect: molecular function
Evidence codes: IBA biological aspect of ancestor; IEA electronic annotation

Binding to hyaluronic acid, a polymer composed of repeating dimeric units of glucuronic acid and N-acetyl glucosamine.

Genes annotated directly (4):
- cd44 (CD44 molecule (IN blood group)): enables, IEA; IBA
- impg2 (interphotoreceptor matrix proteoglycan 2): enables, IBA
- layn (layilin): enables, IBA
- lyve1 (lymphatic vessel endothelial hyaluronan receptor 1): enables, IEA; IBA

Genes annotated directly: enables, IEA (14):
- hmmr (hyaluronan-mediated motility receptor (RHAMM))
- hapln1 (hyaluronan and proteoglycan link protein 1)
- acan (aggrecan)
- hapln3 (hyaluronan and proteoglycan link protein 3)
- hapln4 (hyaluronan and proteoglycan link protein 4)
- hapln2 (hyaluronan and proteoglycan link protein 2)
- bcan (brevican)
- stab1 (stabilin 1)
- ncan (neurocan)
- stab2 (stabilin 2)
- LOC116410282 (uncharacterized LOC116410282)
- tnfaip6 (TNF alpha induced protein 6)
- LOC116409706 (hyaluronan-mediated motility receptor-like)
- vcan (versican)

Identifier: GO:0005540
Synonyms: hyaluronan binding
Parent terms: is a carboxylic acid binding
